Disease: rickets
Species: Xenopus laevis
Database: Alliance of Genome Resources disease annotations
Description: A bone remodeling disease that has material basis in impaired mineralization or calcification of bones before epiphyseal closure due to deficiency or impaired metabolism of vitamin D, phosphorus or calcium which results in softening and deformity located in bone.
Identifier: DOID:10609
Synonyms: active rickets; rachitis; vitamin D hydroxylation-deficient rickets
Parent terms: is a bone remodeling disease; is a calcium metabolism disease; is a Metabolic Bone Diseases; is a Vitamin D Deficiency
Child terms with annotated genes: vitamin D-dependent rickets (8); Hypophosphatemic Rickets (13)
Evidence codes: IEA electronic annotation

Associated genes (4):
- cyp27b1.L (cytochrome P450 family 27 subfamily B member 1 L homeolog): implicated via orthology, IEA based on CYP27B1 (Hsa)
- cyp27b1.S (cytochrome P450 family 27 subfamily B member 1 S homeolog): implicated via orthology, IEA based on CYP27B1 (Hsa)
- vdr.L (vitamin D receptor L homeolog): implicated via orthology, IEA based on VDR (Hsa)
- vdr.S (vitamin D receptor S homeolog): implicated via orthology, IEA based on VDR (Hsa)

Further genes annotated to more specific terms (17):
fgf23.L, fgf2.S, phex.L, fgf23.S, fgf23.2.L, slc34a3.S, slc34a3.L, phex.S, fam20c.S, cyp2r1.L, fgf2.L, fam20c.L, clcn5.L, fgf23.2.S, cyp2r1.S, cyp3a4.L, cyp3a4.2.L
